GO term: tRNA stabilization
Species: Canis lupus familiaris
Database: Gene Ontology annotations
Description: Prevention of degradation of tRNA molecules.
Identifier: GO:0036416
Parent terms: is a regulation of tRNA stability; is a RNA stabilization; is a negative regulation of tRNA catabolic process
Aspect: biological process
Evidence codes: IEA electronic annotation

Genes annotated directly (2):
- RNH1 (ribonuclease/angiogenin inhibitor 1): involved in, IEA
- TRDMT1 (tRNA aspartic acid methyltransferase 1): involved in, IEA
